Organism: Homo sapiens
Source: Harmonizome dataset MiRTarBase microRNA Targets
Set type: microRNA
Association: target gene-microRNA associations from low-throughput or high-throughput microRNA targeting studies
Measurement: association by data aggregation

Genes (313):
AAMP, ABCB10, ABCE1, ACACA, ACD, ACTL6A, ACVR1B, ADD1, ADD3, ADPGK, ADRM1, AGFG1, AGPAT3, AK3, AK4, AKAP7, ALDH5A1, ALG1, ALG5, AMPD2, ANPEP, AP5M1, ARHGAP19, ARHGEF18, ARHGEF7,
ARL1, ATAD3A, ATP5F1B, AUNIP, AURKB, BCL2L11, BCL2L12, BCL2L2, BCL7A, BEX1, BLTP2, BRCA1, BRD8, BTBD3, C8orf33, CARD10, CCAR1, CCAR2, CCDC32, CCDC59, CCL2, CCNA2, CCNB1, CCNG1, CD34,
CDCA7, CDK1, CDK4, CDKN1B, CDKN2A, CHD8, CHEK1, CHFR, CIRBP, CMTM3, CMTM4, CNDP2, COMMD9, COP1, COPS7A, CORO1A, CSK, CSTF3, CTCF, CTDSP1, CTDSP2, CWC27, CYP20A1, DARS2, DCAF10,
DCAF4, DCP2, DDHD2, DDX5, DEDD, DEPDC1, DHCR24, DHFR, DHFRP1, DNAJB12, DND1, DSC2, DTL, DUS1L, E2F1, E2F2, E2F3, EEF1A1, EIF2S3, EIF4G3, EIF4H, ELP1, ERBB3, EXOSC1, EXOSC8,
FAF1, FAH, FAM234A, FBXO34, FEN1, FKBP1B, FNTB, FOXQ1, FURIN, FZD4, FZD5, GCLM, GET1, GFOD1, GGA2, GLUL, GLYR1, GMFB, GNPAT, GORASP2, GTF2E1, GTF3C2, GUCD1, GYG2, H2AX,
HACD3, HBQ1, HDAC1, HIC2, HMGB2, HNF4A, HSF2, INAVA, IQCB1, JADE3, JARID2, KCNJ14, KHNYN, KHSRP, KLHDC3, KLHL23, KPNA6, LAMTOR3, LAPTM4B, LBR, LIMD1, LLGL1, LSM12, MAGI1, MAK16,
MALSU1, MAPK14, MARCKSL1, MATR3, MBD6, MCM10, MCM4, MED16, MED22, MED24, METAP2, MIDN, MIS18A, MIX23, MLEC, MMS19, MRPL27, MRPL40, MRPS22, MRPS24, MTF2, MYC, NAE1, NARF, NASP,
NCBP2, NEDD4L, NEK6, NEMP1, NET1, NETO2, NFAT5, NFKBIA, NIPSNAP2, NKD1, NOP14, NOP56, NOTCH1, NOTUM, NR0B2, NRIP1, NUBPL, NUP54, OARD1, OGFR, OXSR1, PA2G4, PACSIN3, PAF1, PAK4,
PCGF6, PCK2, PCNA, PDLIM7, PDPK1, PDXK, PER2, PHOSPHO2, PIM2, PLAGL2, PLIN3, POLD1, POLR2D, PPM1F, PPP3R1, PRIM1, PRMT2IP, PROSER1, PSMD1, PSME3, PSTPIP2, PTGFRN, PTPN9, PTPRF, PUM3,
R3HDM4, RALA, RANBP1, RAP2C, RCE1, RHOT2, RIF1, RNF11, RNF144A, RNF2, RPL7L1, RPRD2, RPS16, RPS7, RRM2, RRP12, S100P, SCML1, SCML2, SERGEF, SESN1, SH3PXD2A, SLC11A2, SLC25A15, SLC29A4,
SLC2A3, SLC35B2, SLC52A2, SLC5A6, SLC7A1, SLC7A2, SNRPB2, SNRPD3, SNTB1, SNX12, SPIN4, SRRT, ST7L, STK35, STRADB, STX16, SULT2A1, SUMO3, TAF15, TBPL1, TCEA3, TDRP, TGFB1, THAP12, THOP1,
TM9SF3, TMED7, TMEM209, TMEM94, TMTC4, TNFAIP3, TNIP2, TNPO3, TOMM22, TOMM34, TOP1, TRIB3, TSPAN14, TUBGCP2, TYMSOS, TYW3, UBC, UBD, UBE2C, UBE3A, UGDH, UNG, UQCC1, URM1, USP10,
VGLL3, VHL, VPS25, VPS35, VRK1, YOD1, ZBED1, ZCCHC14, ZMYND19, ZNF217, ZNF264, ZNF317, ZNF813

Gene set: hsa-miR-24-3p
Link: http://mirtarbase.mbc.nctu.edu.tw/php/detail.php?mirtid=MIRT000116
